Organism: Mus musculus
Source: miEAA, miRBase Chromosomes mature

microRNAs (69):
mmu-miR-7672-5p, mmu-miR-16-1-3p, mmu-miR-6947-5p, mmu-miR-92a-1-5p, mmu-miR-3076-5p, mmu-miR-3077-5p, mmu-miR-17-5p, mmu-miR-6949-3p, mmu-miR-378c, mmu-miR-6391, mmu-miR-6946-5p, mmu-miR-12185-5p, mmu-miR-346-5p, mmu-miR-6948-3p, mmu-miR-208b-3p, mmu-miR-6950-3p, mmu-miR-20a-5p, mmu-miR-719, mmu-miR-598-3p, mmu-miR-6948-5p, mmu-miR-687, mmu-miR-1971, mmu-miR-7210-5p, mmu-miR-6541, mmu-miR-124-3p,
mmu-miR-208a-5p, mmu-miR-208b-5p, mmu-miR-6241, mmu-miR-3078-3p, mmu-miR-3077-3p, mmu-miR-5131, mmu-miR-5124b, mmu-miR-6949-5p, mmu-miR-6239, mmu-miR-19a-5p, mmu-miR-598-5p, mmu-miR-686, mmu-miR-6950-5p, mmu-miR-7672-3p, mmu-miR-346-3p, mmu-miR-3075-3p, mmu-miR-320-3p, mmu-miR-6390, mmu-miR-19a-3p, mmu-miR-12185-3p, mmu-miR-18a-3p, mmu-miR-208a-3p, mmu-miR-18a-5p, mmu-miR-7210-3p, mmu-miR-759,
mmu-miR-20a-3p, mmu-miR-19b-3p, mmu-miR-15a-5p, mmu-miR-6946-3p, mmu-miR-6539, mmu-miR-124-5p, mmu-miR-16-5p, mmu-miR-15a-3p, mmu-miR-19b-1-5p, mmu-miR-8098, mmu-miR-17-3p, mmu-miR-3078-5p, mmu-miR-320-5p, mmu-miR-327, mmu-miR-3075-5p, mmu-miR-3076-3p, mmu-miR-6947-3p, mmu-miR-92a-3p, mmu-miR-5130

microRNA set: Chromosome 14
